Structure: superficial cell layer of dorsal pelvic urethra of male
Species: Mus musculus
Database: Alliance of Genome Resources curated wild-type expression
Identifier: EMAPA:32263
Parent terms: part of epithelium of dorsal pelvic urethra of male; part of superficial cell layer of pelvic urethra of male
Aspect: anatomical structure

Genes expressed here (25):
- Wnt2b (wingless-type MMTV integration siteWNT): (TS25, RNA in situ)
- Lrp5 (low density lipoprotein receptor-related protein 5): (TS25, RNA in situ); (TS25, RNA in situ) PMID:21905163
- Fzd7 (frizzled class receptor 7): (TS25, RNA in situ)
- Wnt4 (WNT family member 4): (TS28, RNA in situ); (TS25, RNA in situ)
- Snai3 (snail family zinc finger 3): (TS25, RNA in situ); (TS25, RNA in situ) PMID:21905163
- Upk3a (uroplakin 3A): (TS25, RNA in situ); (TS25, RNA in situ) PMID:21905163
- Krt20 (keratin 20): (TS25, RNA in situ); (TS25, RNA in situ) PMID:21905163
- Sema3c (sema domain, immunoglobulin domain (Ig), short basic domain, secreted, (semaphorin) 3C): (TS25, RNA in situ) PMID:21905163
- Wnt7b (WNT family member 7B): (TS25, RNA in situ); (TS28, RNA in situ)
- Wnt2 (WNT family member 2): (TS28, RNA in situ)
- Dnmt1 (DNA methyltransferase 1): (TS23, RNA in situ)
- Esrrg (estrogen-related receptor gamma): (TS25, RNA in situ)
- Cd24a (CD24a antigen): (TS28, RNA in situ)
- Kdm1a (lysine (K)-specific demethylase 1A): (TS24, RNA in situ); (TS27, RNA in situ); 2 more
- Dnmt3b (DNA methyltransferase 3B): (TS23, RNA in situ); (TS24, RNA in situ)
- Krt7 (keratin 7): (TS25, RNA in situ) PMID:21905163; (TS25, RNA in situ)
- Upk1b (uroplakin 1B): (TS25, RNA in situ); (TS25, RNA in situ) PMID:21905163
- Sprr1a (small proline-rich protein 1A): (TS25, RNA in situ) PMID:21905163; (TS25, RNA in situ); 1 more
- Cdh1 (cadherin 1): (TS28, RNA in situ); (TS25, RNA in situ); 1 more
- Mbd2 (methyl-CpG binding domain protein 2): (TS25, RNA in situ); (TS24, RNA in situ); 2 more
- Amhr2 (anti-Mullerian hormone type 2 receptor): (TS25, RNA in situ) PMID:21905163; (TS25, RNA in situ)
- Lrp6 (low density lipoprotein receptor-related protein 6): (TS25, RNA in situ) PMID:21905163
- Bmp2 (bone morphogenetic protein 2): (TS25, RNA in situ) PMID:21905163; (TS25, RNA in situ)
- Twist1 (twist basic helix-loop-helix transcription factor 1): (TS25, RNA in situ)
- Tmprss2 (transmembrane protease, serine 2): (TS25, RNA in situ); (TS25, RNA in situ) PMID:21905163
